Set: GSC2
Species: Homo sapiens
Database: Harmonizome dataset JASPAR Predicted Human Transcription Factor Targets 2025
Description: goosecoid homeobox 2. Goosecoidlike (GSCL), a homeodomain-containing gene, resides in the critical region for VCFS/DGS on 22q11. Velocardiofacial syndrome (VCFS) is a developmental disorder characterized by conotruncal heart defects, craniofacial anomalies, and learning disabilities. VCFS is phenotypically related to DiGeorge syndrome (DGS) and both syndromes are associated with hemizygous 22q11 deletions. Because many of the tissues and structures affected in VCFS/DGS derive from the pharyngeal arches of the developing embryo, it is believed that haploinsufficiency of a gene involved in embryonic development may be responsible for its etiology. The gene is expressed in a limited number of adult tissues, as well as in early human development. [provided by RefSeq, Jul 2008] (NCBI Entrez Gene Database, 2928)
Link: https://ncbi.nlm.nih.gov/gene/2928
Set type: transcription factor
Association: target gene-transcription factor associations predicted using known transcription factor binding site motifs
Measurement: association by computational motif search

Genes (971):
H4C15, SLC39A13-AS1, H3C7, PRR20E, TMCO2, MAP1LC3C, TRIM51, SPDYE8, ARL9, CDK12, TRIM64, ENTHD1, DEFB119, XCL2, OR4K14, UBAP1L, OPN1MW3, CANT1, CRCP, WDR70, FSD1L, RRAS2, HSD17B3, MRPL13, EFHD1,
FZD9, UQCRC1, EXOSC3, SMG8, RPS9, VN1R5, ZNF843, MAVS, EPB41L1, SMIM47, KCNS1, LGALS3, PRAMEF26, SANBR, GRIK5, PCDHGA6, DDI2, CELA2A, SLC14A2, DEFB131A, PCDHB11, OR4F3, DPPA3, TSPO2, RGS18,
RNASE6, COL14A1, KLRC4, SLC28A3, PGK2, TSLP, FEZ2, PTPRC, GAGE12B, MMRN1, CYP3A5, TMPRSS4, THBS2, AKR1C4, ABCG1, MBOAT4, SSU72L3, SLCO1B1, SSU72L6, DLC1, NEIL1, GLT6D1, OR5C1, CAPN1, TPSB2,
NLRP4, OR4N2, PTPRA, MMP12, FAM25G, SPAG4, MLST8, APOH, SH3BP5, TRAPPC8, CTSB, FANCG, TTC24, CDC42EP1, MBLAC1, SLC27A1, SLC44A5, CCDC200, CORO7-PAM16, TLCD3B, CDPF1, GABRR3, GPATCH1, MAP1LC3A, SPATA17,
OR12D2, TRIM43B, AADACL2, UFC1, TEX13D, ZSWIM1, DCAF10, SPDYE18, COX6B1, PARP9, EVPLL, G3BP2, PRAMEF13, ZNF83, APOL5, POLR3E, RPGRIP1L, EIF4B, FFAR2, ITIH1, CUTC, RCCD1, NPPC, CLEC4C, CAMSAP3,
RLF, MAGEB16, ISY1-RAB43, VPS72, ZNF229, GORAB, DYTN, IHO1, ASB18, ACTR3, EVA1A, TMA7, FPGT-TNNI3K, TVP23C-CDRT4, TMIGD1, UTP11, BRSK1, CHD9NB, FRAT1, MED25, KCNJ6, UBTFL1, EXTL3, COMMD3, ATMIN,
CSNK2A3, TOP3A, RAB37, FAM240A, DCN, ATP6V1B2, RHOJ, PRR27, PRDX4, MRPS17, OR13C8, HMBS, SLC29A1, ALG13, CEP290, CTSC, RBM17, OR11H4, MFAP5, CFAP73, LEKR1, PIMREG, ZNF534, RGPD2, LECT2,
KRTAP5-2, OAS2, LRP1B, ZNF43, ZIM3, KRTAP10-11, ALG10B, ADGRE2, PLAAT4, KAT14, TRIM48, AFTPH, MSANTD3-TMEFF1, OR1L8, MRPL48, EI24, AGTR1, SYT12, HYPK, SIDT1, KCNH5, SYTL1, SRRM1, FMO4, ATP6V1G3,
DTX4, OR8D1, KRCC1, SMCR8, ZNG1F, EPB41L5, TBC1D12, PROC, SLC2A2, OR6F1, MIER3, DYRK1A, HTR3E, OR1S1, LRRC28, CDH26, TANK, BUB1B-PAK6, SOS1, GASK1B, BFAR, PARN, LIPF, ZNF705A, CLDN10,
LYZL4, FUNDC2, PRDM9, ADGRL2, OR8A1, TTYH1, CLN5, NLRP8, ZNF22, IGSF6, RNF7, SPINK7, ABCC11, ADH7, NKAPD1, ZNF536, PIH1D2, SNX24, SUPT5H, RNF26, RPS16, IRAG2, NEK7, NUF2, KNL1,
DSCAM, BTN3A3, REG4, ARR3, AMBN, CXCL10, OR52I1, SLTM, KRT12, MS4A6E, KDM4F, ABCB1, OR4N5, TRAPPC3L, ZSCAN5C, CXCL13, OR6C68, SCAND1, TFEC, OR52J3, GABRA1, MRS2, COPS3, NREP, KRTAP3-2,
TAAR6, OR5A2, OR52N5, AGXT, CRLS1, PRRG4, MBD4, WASHC3, SSU72L5, SNTG1, ZNF212, RLN3, CARNS1, ZNF292, GABPB2, PKD1L2, PCGF3, TARDBP, SPDYE11, LIMK1, CD37, RPP14, SCARB1, ZBED11, ZNF157,
CDC42SE1, NAA16, HAUS1, MUC20, PEX11A, ZNF154, RAB26, RBM8A, OR4D9, MEIOB, GLTPD2, TMEM39B, DDIAS, RPL14, DEDD2, HTD2, RPL5, PPP4C, PRAMEF14, DGCR8, CARHSP1, NANOGNB, AKAP14, GSC2, RPS15,
PSMD8, WDR13, CFAP418, RPL11, GTF3C6, ATP5F1A, MAGIX, ATCAY, TAF1L, KLHL12, WDR93, SEC14L2, AMHR2, GTF2E2, SPCS1, LAP3, ABHD13, SPDYE17, ODF4, FKBPL, GIPC3, PPP1R15A, SLC35G6, SCGB2A1, TAF5,
ALAD, RLIG1, PRICKLE3, TUBB8B, PPP1R9B, NDEL1, ADCK1, MAP1S, GNG14, SUN3, PLA2G4C, SPDYE12, PIGL, ERICH5, ATP6V0A2, COX5A, SNORC, ZNF723, NOP2, SVBP, SEC24A, SPATA31H1, HSPBAP1, F11R, CIROZ,
SPMIP11, CFAP300, LCN12, GARIN1A, DUSP14, WASL-DT, MPZ, ILRUN, SNU13, RRP12, OTOA, CLCN3, IGFLR1, PLPP6, CRIPTO3, RBL2, ZNF609, CCDC18, PLIN2, IL22RA2, SLC26A7, ZNF492, IFNL1, WDR82, BBC3,
INHBC, IFI44L, MTBP, KRT24, SEC23A, TMTC3, DCAF4L1, DIS3L, TM4SF20, RRAD, PGAM4, ZNF583, MED11, OR1L1, CREB3L4, L1TD1, GPHB5, RFXANK, ASIC5, SRGAP2, RPS27A, ZNF254, BDP1, MOSPD3, ATP1B2,
PCDHA6, VRK1, SLC39A5, ECHDC1, ASCC1, NAA35, SMUG1, MCF2, SUCNR1, DDHD2, RRH, TMED2, VPS37B, MYADM, CDCA4, ZYG11B, MESP2, ITGB5, LPO, GSDMC, MAP4K2, RPGRIP1, MED9, LRRC37A3, CD52,
NPFFR2, ZKSCAN4, LGALS3BP, ATP6V0A1, CCDC159, SMAD3, PLAU, PLOD1, ANKAR, HDAC1, PLBD2, CXCR1, PHGDH, OR14A16, LHFPL5, BRWD1, ERMAP, CYP2D7, SMCO2, MAST2, ACSM5, TLN1, GPATCH2, HMGB4, RNGTT,
GAS2L1, ZNF554, ARCN1, RNF207, UBL4A, RFC2, CLTA, TTLL10, IFITM2, F2RL2, TMEM145, ANKLE1, SPDYE16, RNF113B, SIRT4, COMMD3-BMI1, PPME1, C2CD3, KCNN1, MCTS2, MTG1, WNK1, REEP6, ZNF213, ZNF639,
ULBP2, SPATA12, ZNF880, AKR1E2, CIITA, TAS2R8, SPHK1, TRIML1, CDSN, FBF1, ZNF234, IL31RA, TCEAL7, PRAMEF6, FNDC9, RBM19, FDCSP, SPAG1, FICD, DOC2A, CLK4, ECM1, OR52N4, ZNF217, PET117,
FDPS, TMEM67, PRAMEF11, LAMB1, ZNRF2, PCSK4, HELB, TXLNA, OTULIN-DT, THEMIS, SRR, PLAC1, KLB, WFDC11, MARCHF2, ZNF483, SPMIP5, SRGN, NOP53, CNTN2, CFAP47, SLC49A4, RNASE8, BLOC1S1, NUDT17,
NXF2B, GSTA5, PEX11G, GET1, AKNA, POMGNT1, LSMEM1, WWP2, HNRNPCL3, HNRNPCL1, CCL18, MUC19, MYADML2, PIAS2, ITGB1BP2, RFLNB, PRAMEF4, MSH4, CASP10, CLDN23, BRS3, M6PR, CRYGB, FBXO40, PLAAT2,
SLC35A3, ERVV-2, SAMD15, MMP10, DOCK2, OR1Q1, RAP1B, SELENOT, PHC1, MIURF, SLC5A7, CSRP1, TMOD1, IDH1, RAD17, S100Z, RPN2, OR4K13, ESM1, TBKBP1, NRIP1, SH3BGRL, DNAJC15, KLKB1, INSL4,
SAMSN1, CSN1S1, SIRPA, SNRPE, KCTD16, LOC107985101, COX7A2, ZMYM4, FASN, IFNL2, EIF3C, SMIM10L1, FAM229B, DHX34, TULP2, PIKFYVE, DHX35, MYL4, TTC1, OR8S1, STEAP1, TM4SF1, GNAL, SYNE1, TLK2,
LY6G5C, GPHN, SLC22A5, NRIP3, MACIR, TARBP2, OR10H2, PIWIL3, GTF2H4, GNPDA1, OOEP, H2AC11, FFAR3, LMNB1, PLEKHF2, KIF7, PES1, IFNA16, DNAJC19, MAN2A2, SLC25A43, SLC15A2, HMMR, BCHE, PXDNL,
OR2M3, TIA1, C1QBP, FAM3C, CBLL1, BCL11B, SLC1A1, IMPG2, KDM4C, CARTPT, C4BPB, CCR5, UBXN4, SPDYA, LMOD2, KIF3B, DEFB104A, RFC4, HTATIP2, IL7, KDM8, AP3B1, DAO, RHAG, OR8G1,
NNT, TMEM214, ARHGAP15, UGT2A2, OR4F6, TAS1R2, RASGRP1, HSD17B6, PRRC1, THSD4, KRR1, SUGCT, PCDHGA11, STAP1, PLEKHG7, SLC35F2, ALG9, EEF1A1, ERAP2, EYS, NPIPB12, DGAT2L6, ARHGEF9, CCNJ, OR13D1,
ACOD1, SERPINB6, TARP, RUMY2, TGIF2LY, GPX2, OR2A5, TGIF2LX, NEO1, RNF150, NOCT, PCDHGA10, LARP7, CEP55, MRLN, YIPF5, ERBB2, ACOT8, NUP205, SLC30A5, SLC31A2, RPL30, OR52A5, BORCS7, GJA9,
SIRPG, MCTP2, HIPK4, BRK1, ZDHHC2, SAMD9L, MGAT4A, FCER1A, TCEAL2, PNKD, H2BK1, MPP7, ACSS2, RXRG, ZNF300, ORC3, COX7B2, PRAMEF7, SELENOI, PWWP3B, GATC, B3GNT5, MRNIP, DCK, POLI,
PLCD4, TRIM6-TRIM34, TRAF3IP2, UVRAG, DEFB131B, DNAJB6, NAT8, RPL36, VEGFD, ISL1, USPL1, GARS1, VN1R2, SLC23A1, WDR36, TRIAP1, BCAS2, OR5L2, DUXB, DACT1, COQ10B, PMM2, TCEANC, POLR3B, MBNL2,
CYP4Z1, RARS2, OR51F1, MED21, PNN, VCL, GLB1L3, OR6N2, KLRC3, BRDT, LRIT3, RBMS3, EXOSC5, PROM2, OR4L1, IRGM, C1QTNF9, OR4A15, GON4L, IMPG1, SYT1, PARP15, ZACN, BICRAL, GORASP2,
GNL2, SCHIP1, PM20D2, PTHLH, GMNN, SLCO1B3-SLCO1B7, CYB5R4, AQP9, PSMD14, TCF19, PDE8B, SLC4A5, SLC38A9, GLRX, ST6GALNAC5, DDX46, PMEL, MT1H, ZC3H11B, SLITRK6, SPINT4, TRIM42, OR4C45, ASB11, TPH2,
FABP12, PRR23D2, MAP3K4, EIF1, ARL14, ICE2, MUC15, OR2A42, MIA3, CASQ2, CACYBP, BPNT1, ANKRD1, HBS1L, ADIG, RPL15, TLR10, CCDC126, RAB33B, PBOV1, PTRH2, ATXN1L, PPT1, RGS21, PTP4A1,
SERPINB3, CDC14A, DDX50, PIK3CA, CCHCR1, DGKB, GULP1, NXPE4, GPBAR1, ERI1, CD82, PICK1, CAPZA2, ZNF710, ANGPTL7, SERPINB4, PCDHB3, PEDS1, SPANXN2, POU3F3, RTN3, STATH, KRTAP19-7, OR51S1, IDO2,
A1CF, PRRG2, MUC7, HMSD, YAE1, ASPN, ZP4, OR2H2, IL21, HOXD9, EPYC, UBE2E3, EMCN, CNDP2, TRPA1, CALHM6, OR4C16, DNAJC12, SLN, MAPK6, SGK1, DEFB112, RTP1, C4BPA, DCLRE1A,
ZPBP, OR14K1, EXO1, NHLRC2, TMPRSS15, LMOD3, LOC105378220, IFNE, KNSTRN, ATF6, OPN5, TNN, FBXL2, FAM240B, CCDC152, OR51L1, TRIM43, SYNPO2, NCF2, SEH1L, SPRR4, NIM1K, OR4K5, POU3F4, GALNT3,
FAM241B, LRRC18, CD2, PATE2, PAPOLG, GP2, MNDA, DEFB132, KCNV2, UBAP2L, KLRC1, TAAR5, OR4K2, DLX6, S100A2, OR14L1, ZFP37, IGSF9, PRPS1L1, UGT2B10, SPATA18, NOX5, FYCO1, CA1, FSTL5,
IFNW1, PLEKHB2, NOX3, KMO, OR11H12, NRAS, PDGFRL, TNFRSF19, PCDHA4, OR11H1, MBTPS2, CYP4B1, BABAM2, MTMR1, OR2G3, LMOD1, CCDC47, OR5D14, CPB1, ERVV-1, DCAF8L2
